arachidonate secretion
Mus musculus, Gene Ontology annotations

The controlled release of arachidonic acid from a cell or a tissue.

Identifier: GO:0050482
Synonyms: arachidonic acid secretion
Parent terms: is a icosanoid secretion; is a arachidonate transport
Aspect: biological process
Evidence codes: IDA direct assay; IEA electronic annotation; IMP mutant phenotype; ISO sequence orthology

Genes annotated directly (4):
- Pla2g5 (phospholipase A2, group V): involved in, IDA PMID:11830583; IEA; ISO
- Pla2g4a (phospholipase A2, group IVA (cytosolic, calcium-dependent)): acts upstream of or within, IMP (occurs in fibroblast) PMID:17293613 | involved in, IDA PMID:10946309
- Pla2g4f (phospholipase A2, group IVF): acts upstream of or within, IDA PMID:17293613
- Anxa1 (annexin A1): acts upstream of or within, IMP PMID:12553880

Genes annotated directly: involved in, IEA (11):
Oc90, Pla2g10, Pla2g12a, Pla2g12b, Pla2g1b, Pla2g2c, Pla2g2d, Pla2g2e, Pla2g2f, Pla2g3, Proca1

Genes annotated directly: involved in, IEA; ISO (6):
Ace, Bdkrb2, Drd2, Drd4, Nmur2, Pnpla8

Genes annotated directly: involved in, ISO (4):
- Drd3 (dopamine receptor D3)
- Kiss1r (KISS1 receptor)
- Lhcgr (luteinizing hormone/choriogonadotropin receptor)
- Nmb (neuromedin B)
